Organism: Homo sapiens
Source: MSigDB 2026.2.Hs, GO biological process

Members (107):
IRF4, TBK1, LEF1, RC3H2, KCNK18, SMAD7, PSMB9, PSMA3, ICOSLG, IL23R, TNFSF4, LOXL3, STAT5A, PSMB1, CBFB, SLAMF6, LGALS1, RARA, MYB, AP3B1, SOCS1, IL6ST, IL2, IL23A, IL27,
TNFSF18, BATF, PSMB8, PSMB4, CCL19, CRACR2A, OPA1, RC3H1, FOXP1, RSAD2, RORA, ANXA1, SPN, JAK3, ZBTB7B, IL6, ZFPM1, PDP2, IL21, FOXP3, SEMA4A, PIK3R1, BRD2, IL18, ZC3H12A,
IL12B, MEN1, MALT1, IL12RB1, JUNB, IL18R1, SOCS3, MTOR, CD80, PSMA2, GATA3, PSMB2, PTGER4, NFKBIZ, NCKAP1L, NLRP3, RUNX3, GPR183, MIR21, PSMB10, ASCL2, PSMA4, PSMB3, HMGB1, HLA-DRA,
IL6R, ICOS, TMEM98, GPR65, STAT3, SOCS5, KMT2A, PSMA7, PRKCZ, PSMA1, IL18RAP, CD86, PSMA6, KLHL25, NFKBID, TBX21, STAT4, BRD4, CTSL, JAK1, TOX, PSMA5, EP300, LY9, HLA-DRB1,
ATP7A, IL10, RUNX1, ENTPD7, RORC, SH3RF1, CD69

Gene list: GOBP_CD4_POSITIVE_ALPHA_BETA_T_CELL_DIFFERENTIATION
CD4-positive, alpha-beta T cell differentiation
Exact source: GO:0043367
